Organism: Homo sapiens
Source: Human Reference Atlas ASCT+B tables
Organ: placenta
References: https://doi.org/10.3390/cells1041061; https://doi.org/10.1016/j.jcyt.2017.03.001; https://doi.org/10.1186/s13287-017-0757-1; https://doi.org/10.1095/biolreprod51.4.739; https://doi.org/10.1095/biolreprod.108.075226

Gene markers (3):
- CD44 (CD44 molecule (IN blood group))
- HLA-DRA (major histocompatibility complex, class II, DR alpha)
- SDC1 (syndecan 1)

Cell type: B cell, placenta
Located in: endometrial stroma
